Extrinsic apoptosis suppressors, FerrDb: gene and evidence
Organism: Homo sapiens

ITPRIP: GOBP: negative regulation of extrinsic apoptotic signaling pathway [ITPRIP inhibits Extrinsic-apoptosis; go]
EYA3: GOBP: negative regulation of extrinsic apoptotic signaling pathway [EYA3 inhibits Extrinsic-apoptosis; go]
EYA1: GOBP: negative regulation of extrinsic apoptotic signaling pathway [EYA1 inhibits Extrinsic-apoptosis; go]
EYA2: GOBP: negative regulation of extrinsic apoptotic signaling pathway [EYA2 inhibits Extrinsic-apoptosis; go]
RB1CC1: GOBP: negative regulation of extrinsic apoptotic signaling pathway [RB1CC1 inhibits Extrinsic-apoptosis; go]
PARK7: GOBP: negative regulation of extrinsic apoptotic signaling pathway [PARK7 inhibits Extrinsic-apoptosis; go]
PEA15: GOBP: negative regulation of extrinsic apoptotic signaling pathway [PEA15 inhibits Extrinsic-apoptosis; go]
FAIM2: GOBP: negative regulation of extrinsic apoptotic signaling pathway [FAIM2 inhibits Extrinsic-apoptosis; go]
AR: GOBP: negative regulation of extrinsic apoptotic signaling pathway [AR inhibits Extrinsic-apoptosis; go]
FYN: GOBP: negative regulation of extrinsic apoptotic signaling pathway [FYN inhibits Extrinsic-apoptosis; go]
GFRAL: GOBP: negative regulation of extrinsic apoptotic signaling pathway [GFRAL inhibits Extrinsic-apoptosis; go]
CX3CL1: GOBP: negative regulation of extrinsic apoptotic signaling pathway [CX3CL1 inhibits Extrinsic-apoptosis; go]
LGALS3: GOBP: negative regulation of extrinsic apoptotic signaling pathway [LGALS3 inhibits Extrinsic-apoptosis; go]
EYA4: GOBP: negative regulation of extrinsic apoptotic signaling pathway [EYA4 inhibits Extrinsic-apoptosis; go]
SGK3: GOBP: negative regulation of extrinsic apoptotic signaling pathway [SGK3 inhibits Extrinsic-apoptosis; go]
BCL2: GOBP: negative regulation of extrinsic apoptotic signaling pathway [BCL2 inhibits Extrinsic-apoptosis; go]
FAIM: GOBP: negative regulation of extrinsic apoptotic signaling pathway [FAIM inhibits Extrinsic-apoptosis; go]
ZMYND11: GOBP: negative regulation of extrinsic apoptotic signaling pathway [ZMYND11 inhibits Extrinsic-apoptosis; go]
HGF: GOBP: negative regulation of extrinsic apoptotic signaling pathway [HGF inhibits Extrinsic-apoptosis; go]
ITGAV: GOBP: negative regulation of extrinsic apoptotic signaling pathway [ITGAV inhibits Extrinsic-apoptosis; go]
FGF10: GOBP: negative regulation of extrinsic apoptotic signaling pathway [FGF10 inhibits Extrinsic-apoptosis; go]
CFLAR: GOBP: negative regulation of extrinsic apoptotic signaling pathway [CFLAR inhibits Extrinsic-apoptosis; go]
PSME3: GOBP: negative regulation of extrinsic apoptotic signaling pathway [PSME3 inhibits Extrinsic-apoptosis; go]
CSF2: GOBP: negative regulation of extrinsic apoptotic signaling pathway [CSF2 inhibits Extrinsic-apoptosis; go]
URS00001E0AEA_9606: GOBP: negative regulation of extrinsic apoptotic signaling pathway [URS00001E0AEA_9606 inhibits Extrinsic-apoptosis; go]
